Organism: Homo sapiens
Source: Rat Genome Database Pathway Ontology annotations
Evidence codes: EXP inferred from experiment; ISO sequence orthology; TAS traceable author statement

Genes annotated directly (9):
- CFLAR (CASP8 and FADD like apoptosis regulator): EXP from PID; TAS PMID:17403612; TAS PMID:19961901
- TNFRSF10B (TNF receptor superfamily member 10b): EXP from PID; TAS PMID:17403612; TAS PMID:19961901; 1 more
- TNFRSF10A (TNF receptor superfamily member 10a): EXP from PID; TAS PMID:17403612; TAS PMID:19961901
- TNFSF10 (TNF superfamily member 10): EXP from PID; TAS PMID:17403612; TAS PMID:19961901; 1 more
- BID (BH3 interacting domain death agonist): TAS PMID:17403612; TAS PMID:19961901
- CASP3 (caspase 3): TAS PMID:17403612; TAS PMID:19961901
- CASP8 (caspase 8): EXP from PID; TAS PMID:17403612; TAS PMID:19961901
- CASP7 (caspase 7): TAS PMID:19961901
- FADD (Fas associated via death domain): EXP from PID; TAS PMID:17403612; TAS PMID:19961901

Genes annotated directly: EXP from PID (22):
IKBKG, MAP2K4, PIK3CA, PIK3R1, PIK3R3, TRAF2, RIPK1, DAP3, CHUK, PIK3R2, CASP10, MAPK8, TNFRSF10D, MAP3K1, PIK3CB, TNFRSF10C, TRADD, IKBKB, PIK3CD, MAPK3, MAPK1, SMPD1

Pathway: Trail mediated signaling pathway
Trail-mediated signaling leads to apoptosis via assembly of the DISC complex (Death-Inducing Signaling Complex) downstream of its receptors.
Identifier: PW:0000682
Parent terms: is a extrinsic apoptotic pathway; is a tumor necrosis factor superfamily mediated signaling pathway
